Organism: Homo sapiens
Source: Harmonizome dataset GO Molecular Function Annotations 2025
Set type: molecular function
Association: gene-molecular function associations from curated gene annotations
Measurement: association by literature curation

Genes (12):
- SLC17A2 (solute carrier family 17 member 2)
- SLC17A8 (solute carrier family 17 member 8)
- SLC17A1 (solute carrier family 17 member 1)
- SLC17A7 (solute carrier family 17 member 7)
- SLC17A4 (solute carrier family 17 member 4)
- SLC17A6 (solute carrier family 17 member 6)
- SLC34A2 (solute carrier family 34 member 2)
- SLC17A3 (solute carrier family 17 member 3)
- SLC20A2 (solute carrier family 20 member 2)
- SLC34A1 (solute carrier family 34 member 1)
- SLC34A3 (solute carrier family 34 member 3)
- SLC20A1 (solute carrier family 20 member 1)

Gene set: sodium:phosphate symporter activity
Catalysis of the transfer of a solute or solutes from one side of a membrane to the other according to the reaction: Na+(out) + phosphate(out) = Na+(in) + phosphate(in). (Gene Ontology, GO_0005436)
Link: http://amigo.geneontology.org/amigo/term/GO:0005436
